Organism: Homo sapiens
Source: miEAA, miRWalk GO mature

microRNAs (19):
- hsa-let-7a-5p
- hsa-let-7b-5p
- hsa-let-7d-5p
- hsa-miR-1-3p
- hsa-miR-124-3p
- hsa-miR-125a-5p
- hsa-miR-132-3p
- hsa-miR-155-5p
- hsa-miR-17-5p
- hsa-miR-18a-5p
- hsa-miR-19a-3p
- hsa-miR-20a-5p
- hsa-miR-24-3p
- hsa-miR-26b-5p
- hsa-miR-30a-3p
- hsa-miR-30a-5p
- hsa-miR-335-5p
- hsa-miR-92a-3p
- hsa-miR-98-5p

microRNA set: GO0010759 positive regulation of macrophage chemotaxis
